GO term: cellular response to zinc ion
Species: Pseudomonas aeruginosa PAO1
Database: Gene Ontology annotations
Description: Any process that results in a change in state or activity of a cell (in terms of movement, secretion, enzyme production, gene expression, etc.) as a result of a zinc ion stimulus.
Identifier: GO:0071294
Synonyms: cellular response to zinc
Parent terms: is a response to zinc ion; is a cellular response to metal ion
Aspect: biological process
Evidence codes: IMP mutant phenotype

Genes annotated directly (2):
- np20 (transcriptional regulator): involved in, IMP PMID:24086521
- sss (site-specific tyrosine recombinase XerC): involved in, IMP PMID:7715441
